Gene set: glucose 6-phosphate metabolic process
Species: Homo sapiens
Database: Harmonizome dataset GO Biological Process Annotations 2023
Description: The chemical reactions and pathways involving glucose 6-phosphate, a monophosphorylated derivative of glucose with the phosphate group attached to C-6. (Gene Ontology, GO_0051156)
Link: http://amigo.geneontology.org/amigo/term/GO_0051156
Set type: biological process
Association: gene-biological process associations from curated gene annotations
Measurement: association by literature curation

Genes (19):
RPIA, G6PC2, HKDC1, H6PD, DDR2, PGLS, RBKS, HK1, HK2, GCK, RPE, HK3, SHPK, G6PC3, PGD, G6PD, G6PC1, GPI, DERA
